microRNA: mmu-miR-196b-5p
Species: Mus musculus
Database: DIANA-TarBase v9

Targets supported by HITS-CLIP (45):
Hcfc1, Csnk1a1, Nipsnap3b, Zfr, Zfp507, Gopc, Nuak2, Ppp1r15b, Tmem64, Abi1, Fbxo30, Cldn4, Gpat4, Sulf1, Crem, Trim32, Rock1, Ripk4, Slc37a2, Atg4d, Nrros, Midn, Ptprc, Chd7, Zbtb38,
Plekha3, Ldlr, C1galt1, Gm20537, Zfp367, Cep120, Slc5a3, Bltp2, Lats1, Dcaf12, Top2a, Trp53inp1, Pcolce2, Ndufb1, Yap1, Pik3cd, Smc3, Vps50, Syncrip, Zfp758

Targets supported by Microarrays (396):
Tas2r135, Tcf19, Cpne3, Erln, Ifi209, Slc39a8, Optn, Plscr1, Fos, Arfrp1, Id1, Mogat2, Map3k9, Jun, Spns3, Parp12, Plekhg5, Chil5, Hcst, Agrn, Cysltr1, Adrb2, Dsp, Lrg1, Hsd11b1,
Stfa3, Slc22a17, Rnd1, Zfp36, Stfa2, Adgre4, 2810408A11Rik, Coxfa4l3, Med10, Csf3r, Lrrc1, Plcb2, Cyfip2, Rps6ka2, Dennd2c, Jup, Vcan, Arrdc3, Mpo, Mfsd6, Siglecf, Slco3a1, Hip1r, Rnf213, Treml6,
Camp, Ginm1, Ets2, Nanos1, Syne1, Angpt1, Or10ad1b, Pon2, Reep1, Fxyd1, Gpr84, Glb1l, Dach1, Itgb2l, Dennd3, Cpq, Slc26a8, Rnf103, Uty, Pcdh7, Pik3cb, Cd177, Lmtk2, Agap1, Klf2,
Slc35d2, Fnbp1l, Larp1b, Tent5a, Kit, Cpa3, Hacd4, Ak8, Itgb5, Sqor, Itch, P2ry14, Npl, Prg3, Trem5, Tmem150b, Pla2g7, Nat8l, Sox4, Rnf144b, Klf6, Cxcr2, Zdhhc8, Egr1, Snx7,
Nherf2, Cds1, Il1b, Cstdc6, Pbx3, Tshr, Itga2b, Far2, Rgs10, Tacstd2, Zfp51, Crispld2, Aoah, Zbtb16, Has2, Tet1, Megf9, Chst15, Ccdc62, Atp1b1, Tmem178, Dock5, Tent5c, Ralgps2, Layn,
Syne2, Bmpr1a, Peli2, Tgm1, Dgat1, Plxnc1, Emid1, Card6, Nkg7, Bahcc1, Acy3, Ldhb, Lin28b, Siglecg, Ift80, Prss57, Mtmr12, Rab37, 6430548M08Rik, Scrg1, Tns1, Cerk, Inpp1, Cemip2, F5,
Pank1, Rfx3, Slc7a8, Ccno, Neto2, Asprv1, Slc13a5, Gpsm2, Acss1, Dock1, Ms4a6b, Zfp395, P2rx1, Zfp831, Smim5, Prkcb, Trp53inp2, Mical2, Ncf4, Btg2, Rras2, Il2rb, Map2k4, Jund, S100a8,
Yaf2, B3galt5, Klrb1f, Ms4a3, B4galt6, Slc40a1, Gpr157, Sntb1, Chi3l1, Pacs1, Xlr, C5ar1, Itpr2, Zgpat, Jdp2, Zbtb10, Hdc, Tinagl1, Ifitm6, Rap2c, Irs2, Kdm6b, Gpr171, Pld3, Samd9l,
Pglyrp1, Siglece, Pde3b, Ces1d, Slc22a3, Sfmbt1, Ccnd2, Dmrtb1, Kdm5d, Glipr2, Nr4a1, Atp8a2, H2-T24, Scrn3, Kif21b, Stap1, Ikzf3, Slc6a12, Ptgr1, Orm1, Stag3, Tcp11l2, Sort1, Daglb, Zmynd11,
Fbp1, Clec4a2, Eng, Antxr2, Tbxas1, Ltf, Arhgap25, Ddx3y, Rell1, Cd14, Pygl, Acp3, Lpcat2, Ier2, Mylk, Adipor1, Slco4c1, Ccdc125, Rab44, Hspb6, Ptpn12, Ccrl2, Camk1, Clec7a, 3830403N18Rik,
Fmnl2, Dapk2, Csta3, Penk, Phlpp1, Mapk13, Olfm4, Mcu, Il15, Mctp1, Mmp9, Kmo, Rgs2, Ston2, Tas2r143, Cd1d1, Hck, Armc7, Flot2, Slc25a23, Carhsp1, Eif2s3y, Rdh12, Gas7, Nedd4,
Hcar2, Pxylp1, Ear1, Bhlhe40, Hycc2, Fam209, Rnf19b, Ednra, Tnfrsf23, Kdm5b, Abtb3, Fut8, Atrn, Pilrb2, Pitpnm1, Pilrb1, Gm45837, Zfp938, Rab28, Fmo5, Ltb4r1, Slc2a3, Inpp5j, Galnt14, Pdk2,
Fcnb, Depdc1a, Slc22a15, Il18rap, Hcfc2, Ap1s2, Chst11, Cebpe, Agpat2, Dhrs7, Ublcp1, Tgfbrap1, Ms4a4c, Arid3b, Cd63, Clec2d, Slc15a2, Anxa1, Gstp3, C1qtnf12, Dapp1, Rabif, Ddx60, Vegfa, Ctse,
Slc18a1, Alox5, Olfml2b, Adgrl4, Cnr2, Mreg, Fosb, Rtl8c, Fam217b, Phc1, Aspa, Slc9a9, Ednrb, Pip5k1b, Bcl6, Lipo3, Ptgs1, Pram1, Abcg3, Fer, Gm1110, Ago4, Foxj2, Kbtbd7, P2ry13,
Cd38, Mefv, Pf4, Pcyt1a, Cd300lf, Khk, Per1, Abca13, Dnah8, Glis3, Rasgrp3, Klf5, Adgre1, Zcwpw1, S100a9, Trem1, Carmil2, Plekhg1, Prkd2, Lfng, Bmpr2, Skil, Il17rb, Gca, Ifnlr1,
Skida1, Spc25, Wipi1, Actn1, Saxo5, Rab33b, Prg2, Camk1d, Gpr65, Fpr1, Mxd1, Rigi, Npy, Pgap6, Cdc42ep3, Bmx, Apoc1, Rflnb, Ncam1, Pcgf5, Ttc39b

Targets supported by qCLASH (6):
Cltc, Eif4a1, Ide, mt-Co2, Parp2, Tent4b
